# superior cervical ganglion degeneration

Organism: Mus musculus
Source: Mouse Genome Informatics, Mammalian Phenotype annotations of single-gene genotypes

retrogressive pathological change or loss of the largest group of paravertebral ganglia of the sympathetic trunk which normally lies at the base of the skull and innervates the head and neck

Genes whose perturbation gives this phenotype (1):
- Gfra3 (glial cell line derived neurotrophic factor family receptor alpha 3): Gfra3<tm1Hmd>/Gfra3<tm1Hmd> PMID:10482239

Identifier: MP:0009561
Synonyms: degeneration of ganglion cervicale superius
Parent terms: is a abnormal superior cervical ganglion morphology
